Organism: Rattus norvegicus
Source: Gene Ontology annotations
Aspect: cellular component
Evidence codes: IEA electronic annotation

Genes annotated directly (1):
- Las1l (LAS1-like, ribosome biogenesis factor): part of, IEA

GO term: Las1 complex
A four subunit complex, that comprises all the necessary RNA processing enzymes (endonuclease, polynucleotide kinase, and exonuclease) to mediate 'cistronic rRNA transcript ITS2 (internal transcribed spacer) cleavage' (GO:0000448).
Identifier: GO:0090730
Parent terms: is a endoribonuclease complex; is a protein kinase complex; is a exoribonuclease complex; part of cytosol
